# MINICORE MYOPATHY WITH EXTERNAL OPHTHALMOPLEGIA (disorder)

Organism: Homo sapiens
Source: DisGeNET, all sources
Class: Disease or Syndrome

Score 0.3 or more (1):
- RYR1 (ryanodine receptor 1)

Score 0.1 to 0.3 (3):
MYH7, CFL2, TRIP4

Score below 0.1, mostly text-mined (7):
SELENON, MEGF10, EGF, TTN, FXR1, TRDN, AICDA

UMLS: C1850674
